GO term: regulation of G0 to G1 transition
Species: Homo sapiens
Database: Gene Ontology annotations
Description: A cell cycle process that modulates the rate or extent of the transition from the G0 quiescent state to the G1 phase.
Identifier: GO:0070316
Parent terms: is a regulation of cell cycle process
Regulates: regulates G0 to G1 transition
Child terms with annotated genes: negative regulation of G0 to G1 transition (7); positive regulation of G0 to G1 transition (4)
Aspect: biological process
Evidence codes: IMP mutant phenotype; NAS non-traceable author statement

Genes annotated directly (25):
- CDKN2B (cyclin dependent kinase inhibitor 2B): involved in, IMP PMID:17553787
- PHF10 (PHD finger protein 10): involved in, NAS PMID:11790558
- BCL7A (BAF chromatin remodeling complex subunit BCL7A): involved in, NAS PMID:11790558
- BRD7 (bromodomain containing 7): involved in, NAS PMID:11790558
- SMARCD1 (SWI/SNF related BAF chromatin remodeling complex subunit D1): involved in, NAS PMID:11790558
- SMARCA4 (SWI/SNF related BAF chromatin remodeling complex subunit ATPase 4): involved in, NAS PMID:11790558
- ARID1B (AT-rich interaction domain 1B): involved in, NAS PMID:11790558
- DPF2 (double PHD fingers 2): involved in, NAS PMID:11790558
- ARID2 (AT-rich interaction domain 2): involved in, NAS PMID:11790558
- ACTB (actin beta): involved in, NAS PMID:11790558
- BCL7B (BAF chromatin remodeling complex subunit BCL7B): involved in, NAS PMID:11790558
- SMARCE1 (SWI/SNF related BAF chromatin remodeling complex subunit E1): involved in, NAS PMID:11790558
- BCL7C (BAF chromatin remodeling complex subunit BCL7C): involved in, NAS PMID:11790558
- SMARCC2 (SWI/SNF related BAF chromatin remodeling complex subunit C2): involved in, NAS PMID:11790558
- SMARCB1 (SWI/SNF related BAF chromatin remodeling complex subunit B1): involved in, NAS PMID:11790558
- DPF1 (double PHD fingers 1): involved in, NAS PMID:11790558
- SMARCC1 (SWI/SNF related BAF chromatin remodeling complex subunit C1): involved in, NAS PMID:11790558
- ACTL6A (actin like 6A): involved in, NAS PMID:11790558
- ARID1A (AT-rich interaction domain 1A): involved in, NAS PMID:11790558
- ACTL6B (actin like 6B): involved in, NAS PMID:11790558
- DPF3 (double PHD fingers 3): involved in, NAS PMID:11790558
- SMARCA2 (SWI/SNF related BAF chromatin remodeling complex subunit ATPase 2): involved in, NAS PMID:11790558
- PBRM1 (polybromo 1): involved in, NAS PMID:11790558
- SMARCD2 (SWI/SNF related BAF chromatin remodeling complex subunit D2): involved in, NAS PMID:11790558
- SMARCD3 (SWI/SNF related BAF chromatin remodeling complex subunit D3): involved in, NAS PMID:11790558

Complexes and other annotated entities (31):
- Muscle cell-specific SWI/SNF ATP-dependent chromatin remodeling complex, ACTL6B-ARID1B-SMARCA4 variant: involved in, NAS PMID:11790558
- Brain-specific SWI/SNF ATP-dependent chromatin remodeling complex, ARID1A-SMARCA4 variant: involved in, NAS PMID:11790558
- SWI/SNF ATP-dependent chromatin remodeling complex, ACTL6B-ARID1B-SMARCA4 variant: involved in, NAS PMID:11790558
- Brain-specific SWI/SNF ATP-dependent chromatin remodeling complex, ARID1B-SMARCA2 variant: involved in, NAS PMID:11790558
- Muscle cell-specific SWI/SNF ATP-dependent chromatin remodeling complex, ACTL6A-ARID1A-SMARCA4 variant: involved in, NAS PMID:11790558
- Neural progenitor-specific SWI/SNF ATP-dependent chromatin remodeling complex, ARID1B-SMARCA4 variant: involved in, NAS PMID:11790558
- Neural progenitor-specific SWI/SNF ATP-dependent chromatin remodeling complex, ARID1A-SMARCA4 variant: involved in, NAS PMID:11790558
- Neuron-specific SWI/SNF ATP-dependent chromatin remodeling complex, ARID1A-SMARCA2 variant: involved in, NAS PMID:11790558
- Muscle cell-specific SWI/SNF ATP-dependent chromatin remodeling complex, ACTL6B-ARID1A-SMARCA4 variant: involved in, NAS PMID:11790558
- SWI/SNF ATP-dependent chromatin remodeling complex, ACTL6A-ARID1B-SMARCA4 variant: involved in, NAS PMID:11790558
- Brain-specific SWI/SNF ATP-dependent chromatin remodeling complex, ARID1A-SMARCA2 variant: involved in, NAS PMID:11790558
- Embryonic stem cell-specific SWI/SNF ATP-dependent chromatin remodeling complex: involved in, NAS PMID:11790558
- Muscle cell-specific SWI/SNF ATP-dependent chromatin remodeling complex, ACTL6B-ARID1A-SMARCA2 variant: involved in, NAS PMID:11790558
- SWI/SNF ATP-dependent chromatin remodeling complex, ACTL6A-ARID1A-SMARCA2 variant: involved in, NAS PMID:11790558
- Polybromo-associated SWI/SNF ATP-dependent chromatin remodeling complex, ACTL6B variant: involved in, NAS PMID:11790558
- Muscle cell-specific SWI/SNF ATP-dependent chromatin remodeling complex, ACTL6A-ARID1A-SMARCA2 variant: involved in, NAS PMID:11790558
- Neuron-specific SWI/SNF ATP-dependent chromatin remodeling complex, ARID1A-SMARCA4 variant: involved in, NAS PMID:11790558
- Neural progenitor-specific SWI/SNF ATP-dependent chromatin remodeling complex, ARID1B-SMARCA2 variant: involved in, NAS PMID:11790558
- Brain-specific SWI/SNF ATP-dependent chromatin remodeling complex, ARID1B-SMARCA4 variant: involved in, NAS PMID:11790558
- SWI/SNF ATP-dependent chromatin remodeling complex, ACTL6A-ARID1A-SMARCA4 variant: involved in, NAS PMID:11790558
- Neuron-specific SWI/SNF ATP-dependent chromatin remodeling complex, ARID1B-SMARCA2 variant: involved in, NAS PMID:11790558
- Muscle cell-specific SWI/SNF ATP-dependent chromatin remodeling complex, ACTL6A-ARID1B-SMARCA4 variant: involved in, NAS PMID:11790558
- Muscle cell-specific SWI/SNF ATP-dependent chromatin remodeling complex, ACTL6B-ARID1B-SMARCA2 variant: involved in, NAS PMID:11790558
- Neural progenitor-specific SWI/SNF ATP-dependent chromatin remodeling complex, ARID1A-SMARCA2 variant: involved in, NAS PMID:11790558
- Neuron-specific SWI/SNF ATP-dependent chromatin remodeling complex, ARID1B-SMARCA4 variant: involved in, NAS PMID:11790558
- SWI/SNF ATP-dependent chromatin remodeling complex, ACTL6B-ARID1A-SMARCA4 variant: involved in, NAS PMID:11790558
- SWI/SNF ATP-dependent chromatin remodeling complex, ACTL6B-ARID1B-SMARCA2 variant: involved in, NAS PMID:11790558
- Polybromo-associated SWI/SNF ATP-dependent chromatin remodeling complex, ACTL6A variant: involved in, NAS PMID:11790558
- SWI/SNF ATP-dependent chromatin remodeling complex, ACTL6B-ARID1A-SMARCA2 variant: involved in, NAS PMID:11790558
- SWI/SNF ATP-dependent chromatin remodeling complex, ACTL6A-ARID1B-SMARCA2 variant: involved in, NAS PMID:11790558
- Muscle cell-specific SWI/SNF ATP-dependent chromatin remodeling complex, ACTL6A-ARID1B-SMARCA2 variant: involved in, NAS PMID:11790558

Further genes annotated to more specific terms (11):
- CHEK1 (checkpoint kinase 1)
- DAB2IP (DAB2 interacting protein)
- DUX4 (double homeobox 4)
- FOXO4 (forkhead box O4)
- HLA-G (major histocompatibility complex, class I, G)
- MIR424 (microRNA 424)
- MIR503 (microRNA 503)
- RHNO1 (RAD9-HUS1-RAD1 interacting nuclear orphan 1)
- RRM1 (ribonucleotide reductase catalytic subunit M1)
- RRM2B (ribonucleotide reductase regulatory TP53 inducible subunit M2B)
- SOX15 (SRY-box transcription factor 15)
